# HCC1419

Organism: Homo sapiens
Source: Enrichr library DepMap WG CRISPR Screens Broad CellLines 2019
Set type: genes whose CRISPR knockout reduces the fitness of a cancer cell line
Resource: https://depmap.org/

Genes (498):
FANCA, UCHL5, MRPL1, NDUFB7, FOXA1, TYW2, FBXO21, MIDN, UTP6, KRTAP9-2, NPBWR2, PTRH1, CCN5, BPNT1, PABIR1, TIPRL, OR6C6, LIAS, SCNM1, NCOA6, HMBS, CIC, MAP1LC3B, COX19, BAMBI,
CARS2, CDC25B, SCO1, CLPS, RBM47, TAF12, SREBF1, ERBB2, SLC52A2, BCCIP, ZNF335, OR1E2, RAB10, CASS4, RER1, TBC1D28, ZNF469, RHOB, AMBRA1, LIN52, CCDC144NL, FNDC10, CHTOP, TFAP4, KPNA6,
YME1L1, ZNF511, DPPA5, COX11, TMEM67, EEF1AKMT2, VPS39, SHARPIN, BLOC1S3, MYT1L, CHTF18, KCTD10, SP1, PROCA1, BBLN, C11orf68, XYLT2, VPS36, PIGS, OPA1, ARF6, NEMF, ZDHHC24, PACS2, WDR6,
OGDH, TRIM54, HES2, TMT1A, SRRD, NDUFAF4, APC, MTRNR2L1, MAEA, COX6A1, TFAP2A, SLMAP, ZZZ3, FADD, TMEM242, RAC3, BCAS4, RBBP8NL, COX10, RIPK2, RAB5IF, GART, GATA3, TADA1, UMPS,
NSD1, ZNF232, SPDEF, UBE2K, PSKH2, LENG1, PDE12, YWHAZ, COPS9, KHDC4, ZNF383, SLC38A2, SMG8, RASD1, SNX32, GEMIN2, MEMO1, SERF2, DFFB, ACLY, MTSS1, NDUFS3, MAP1LC3A, TRNP1, CDH26,
SOX4, DPF2, EPC1, MRPL23, H2AC7, HES6, LCMT2, MRPL51, LKAAEAR1, DLX3, NSRP1, MRPL47, CTNNA1, TREML2, PHC1, FDX1, SLC26A8, RBM4, ANP32E, ANKS6, UXS1, SDHAF1, RBFOX2, LCE3A, CHRAC1,
KIF20A, NSMCE4A, GPAA1, TAF4, ZSWIM7, UBA6, IHO1, COX18, BRAT1, SLC2A4RG, RAI1, LST1, B4GALT7, DPM1, IMPA2, MAPKAP1, KRAS, PARD6B, GRHL2, SLC9A3, C6orf47, GNG13, CSNK2A1, FYRD1, RAB11A,
KMT2D, MINDY2, RPUSD4, ATP5PO, RMND1, SHLD1, GLRX3, COIL, RAB7A, MARCHF9, TEPSIN, TPM2, RAB4A, KRTAP5-9, SH3RF2, R3HDML, UBE2O, GNAS, TSLIG1, CD1D, SAMD4B, KLHL7, PAXIP1, PPM1G, OSBP,
UQCC1, CDK13, CLK2, LIPT1, RPIA, MRPL37, CYP26A1, TVP23C, EP300, INS, NDUFB9, LCN10, MRPL46, CASZ1, RAB14, SMARCD1, LUZP1, SCAND1, PAICS, AP1S1, RFFL, PYCR1, KPNA2, PTPRT, NIPBL,
UBE2Z, KRTAP15-1, BCKDHB, STXBP3, DCAF6, COX4I1, STX4, NDUFA10, CDH1, NEUROD2, CTBP2, TM7SF2, DDI2, CBLN1, ADNP, ANKHD1, SLC33A2, TSC22D2, DLST, TSC2, SNX16, FANCF, CTTN, ATMIN, MARK2,
BBS1, CSDE1, KRT6A, SMAGP, H2BC3, ATP5MC1, DLD, SLC7A13, EDEM2, H3C8, FKBP1A, ATG4B, ATG101, GRINA, AP1G1, RABEP1, SCRT1, RNF139, ZRANB1, MUS81, OGA, PLEKHN1, BIRC6, PCNX3, VPS72,
GFPT1, DGKD, LRRC45, RBPJL, PAGR1, PSMD9, AZIN1, TRPS1, MRPS2, CHKA, NDUFS1, INO80B, TMEM64, NUP58, DERL2, HOXB9, RARRES2, TOB1, DIAPH3, MIEN1, ZNF652, ZGPAT, NDUFB2, ZFAND1, SLC25A22,
WDR48, INTS12, DDX39B, CAMLG, NDUFB3, FAM86C1P, CA3, CHMP4C, NDUFC1, SAMHD1, CS, MAP3K11, GCSH, ALX3, DAZAP2, TBX3, COQ5, TLCD1, XKR7, VAPB, CMKLR1, PIK3CA, XPOT, CTDNEP1, C8orf82,
BTAF1, MTRNR2L3, AARD, FAM117A, TIMMDC1, TFPT, NDUFV2, ASB6, RFWD3, KAT7, BCAN, TRAF2, DNAJA1, KRTAP9-4, SACK1C, HDAC4, PIAS1, DDN, DPH2, FBXL6, LIN54, UBE2C, DDX19B, IST1, OPRL1,
ANKRD17, PTCD1, CHRND, FOXM1, IPPK, TP53I3, DMAC1, LINC02875, FLII, GNPNAT1, CEBPB, DUSP4, PTGES2, QSOX2, MCRS1, ARHGEF7, TPK1, TMEM240, SMCR8, UGCG, OST4, DPH1, ERBB3, HM13, NDUFS8,
BRMS1, BET1, MDH2, SGCA, TRAPPC9, LYRM7, PIGH, GPR61, HRAS, DPH5, TBP, TP53, GOLGA2, EIF5AL1, PARP10, FAAP20, DLG4, CREBBP, NMNAT1, SLC39A10, RHOD, ATIC, MYL9, ZACN, ATG2A,
BECN1, CASC3, SLC2A1, MRPS28, TFAP2C, TTC7A, PPP6R3, PNPO, H2BC15, NT5M, ATP5PB, MRPL22, NIPAL2, AMD1, H3-3B, STK3, RIPOR3, CTC1, QRICH1, KIAA1143, NDUFC2, GNG3, TRIP12, CWC25, FOXL2,
YAF2, BCDIN3D, GGT7, FECH, HCFC1R1, MRPL58, PFDN4, ATP5F1A, C19orf25, MIB1, ASPSCR1, HEXIM1, SCPEP1, ZNF835, LIPT2, MRPL48, PFAS, RFK, FPGS, TAF5L, WASHC3, SLC3A2, ATP5PF, EXOC2, NAMPT,
ECPAS, CCNF, SPAG4, CEP68, ZFTRAF1, ZC3H13, NFATC2IP, ESR1, B3GNT1, COX6B1, HCRTR1, CCNL2, SQLE, H2AC11, MRPS30, ATP6V0D1, CIT, ACTR5, HDGFL2, KIFC2, WRAP53, GRK2, ATP5MG, ERICH5, FOXRED1,
FCN2, C8orf76, SPTLC2, MARCHF5, KRT18, SET, KDSR, NARS2, MOK, LYPD2, SLURP1, DNM1, STRA13, CA2, CDK4, RBM38, PGBD2, TAF6L, ADSS2, VPS16, CLPB, HYCC2, STT3B
